Disease: intellectual developmental disorder, autosomal dominant 5
Species: Homo sapiens
Database: GenCC gene-disease validity submissions
Identifier: MONDO:0012960

Genes (1):
- SYNGAP1 (synaptic Ras GTPase activating protein 1): strong (autosomal dominant, Labcorp Genetics (formerly Invitae)) PMID:23161826 PMID:23708187; strong (autosomal dominant, PanelApp Australia) PMID:19196676 PMID:21237447; definitive (autosomal dominant, G2P) PMID:19196676 PMID:20188038
